# response to cadmium ion

Organism: Homo sapiens
Source: Harmonizome dataset GO Biological Process Annotations 2025
Set type: biological process
Association: gene-biological process associations from curated gene annotations
Measurement: association by literature curation

Any process that results in a change in state or activity of a cell or an organism (in terms of movement, secretion, enzyme production, gene expression, etc.) as a result of a cadmium (Cd) ion stimulus. (Gene Ontology, GO_0046686)

Genes (17):
DAXX HAAO HSF1 MT1A MT1B MT1E MT1F MT1G MT1H MT1HL1 MT1M MT1X MT2A MT3 MT4 SLC34A1 SUMO1

Link: http://amigo.geneontology.org/amigo/term/GO:0046686
